Organism: Homo sapiens
Source: Harmonizome dataset Reactome Pathways 2024
Set type: pathway
Association: protein-pathway associations from curated pathways
Measurement: association by literature curation

Genes (13):
HSD17B4, ACOX1, ELOVL5, ABCD1, ACSL1, FADS1, ELOVL3, ELOVL2, FADS2, ELOVL1, ACOT8, ACAA1, SCP2

Set: alpha-linolenic acid (ALA) metabolism
Link: https://reactome.org/PathwayBrowser/#/R-HSA-2046106
